small scrotum
Mus musculus, Mouse Genome Informatics, Mammalian Phenotype annotations of single-gene genotypes

reduced size of the external sac of skin that encloses the testes

Identifier: MP:0003609
Synonyms: decreased scrotum size
Parent terms: is a abnormal scrotum morphology
Child terms with annotated genes: scrotum hypoplasia (1)

Genes whose perturbation gives this phenotype (1):
- Hsp90aa1 (heat shock protein 90, alpha (cytosolic), class A member 1): Hsp90aa1<tm1.1Udon>/Hsp90aa1<tm1.1Udon> PMID:23213375

Further genes annotated to more specific terms (1):
Lhcgr
